SLC35D1
Homo sapiens, miEAA, NPInter mature

microRNAs (14):
hsa-miR-1244, hsa-miR-141-3p, hsa-miR-200a-3p, hsa-miR-3065-3p, hsa-miR-3126-3p, hsa-miR-3133, hsa-miR-452-3p, hsa-miR-548l, hsa-miR-548n, hsa-miR-548x-3p, hsa-miR-603, hsa-miR-664a-3p, hsa-miR-744-3p, hsa-miR-936
